Disease: Cystic Disease of Lung
Species: Rattus norvegicus
Database: Rat Genome Database disease ontology annotations
Identifier: DOID:9006998
Synonyms: PCLUD; polycystic lung disease
Parent terms: is a lung disease
Evidence codes: ISO sequence orthology

Genes annotated directly (1):
- Ccr2 (C-C motif chemokine receptor 2): ISO from ClinVar PMID:25741868 | susceptibility, ISO from OMIM
